Organism: Homo sapiens
Source: Enrichr library Rummagene signatures
Set type: gene sets mined from supplementary tables of open-access papers
Resource: https://rummagene.com/

Labelled down (22):
ZNF106, NDUFS4, SP1, CYB5R1, CYP20A1, NDUFA8, ADCK1, NDUFB10, NDUFB4, SDHC, NDUFS1, FOXRED2, ATP5F1D, NOS1, FBXO15, CBR1, NDUFS6, DMGDH, GPD2, SCAP, BTRC, COX6A1

Set: PMC3564263-msb201265-s7.xls-Down-regulated genes-Electron Transport Chain
Study: PMC3564263
